Organism: Mus musculus (genes given as human orthologs)
Source: Harmonizome dataset MPO Gene-Phenotype Associations
Set type: phenotype
Association: gene-phenotype associations from phenotyping studies of knockout mice
Measurement: association by various assays depending on phenotype

Genes (53):
- AMBRA1 (autophagy and beclin 1 regulator 1)
- APAF1 (apoptotic peptidase activating factor 1)
- ARL13B (ARF like GTPase 13B)
- ATMIN (ATM interactor)
- BRCA1 (BRCA1 DNA repair associated)
- CHTOP (chromatin target of PRMT1)
- CYP26A1 (cytochrome P450 family 26 subfamily A member 1)
- DACT1 (dishevelled binding antagonist of beta catenin 1)
- F2R (coagulation factor II thrombin receptor)
- FGFR1 (fibroblast growth factor receptor 1)
- FKBP8 (FKBP prolyl isomerase 8)
- FOXC2 (forkhead box C2)
- FOXP4 (forkhead box P4)
- GPR161 (G protein-coupled receptor 161)
- GRHL2 (grainyhead like transcription factor 2)
- GRHL3 (grainyhead like transcription factor 3)
- IFT140 (intraflagellar transport 140)
- ITGB1 (integrin subunit beta 1)
- ITPK1 (inositol-tetrakisphosphate 1-kinase)
- KITLG (KIT ligand)
- LASP1 (LIM and SH3 protein 1)
- LMX1A (LIM homeobox transcription factor 1 alpha)
- LRP6 (LDL receptor related protein 6)
- MAP3K4 (mitogen-activated protein kinase kinase kinase 4)
- MARCKSL1 (MARCKS like 1)
- MDFI (MyoD family inhibitor)
- MED31 (mediator complex subunit 31)
- MESP2 (mesoderm posterior bHLH transcription factor 2)
- NOG (noggin)
- OVOL2 (ovo like zinc finger 2)
- PAX3 (paired box 3)
- PDGFC (platelet derived growth factor C)
- PDGFRA (platelet derived growth factor receptor alpha)
- PKD1 (polycystin 1, transient receptor potential channel interacting)
- PLXNB2 (plexin B2)
- PRRX1 (paired related homeobox 1)
- PTK7 (protein tyrosine kinase 7 (inactive))
- PTPN9 (protein tyrosine phosphatase non-receptor type 9)
- RAB23 (RAB23, member RAS oncogene family)
- RAPGEF2 (Rap guanine nucleotide exchange factor 2)
- RPL38 (ribosomal protein L38)
- SESTD1 (SEC14 and spectrin domain containing 1)
- SP8 (Sp8 transcription factor)
- SUZ12 (SUZ12 polycomb repressive complex 2 subunit)
- TBXT (T-box transcription factor T)
- TGFB2 (transforming growth factor beta 2)
- TMEM67 (transmembrane protein 67)
- TRAF4 (TNF receptor associated factor 4)
- TRPM6 (transient receptor potential cation channel subfamily M member 6)
- TULP3 (TUB like protein 3)
- VANGL2 (VANGL planar cell polarity protein 2)
- WNT3A (Wnt family member 3A)
- ZIC2 (Zic family zinc finger 2)

Gene set: spina bifida
Link: http://www.informatics.jax.org/searches/Phat.cgi?id=MP:0003054
